Organism: Homo sapiens
Source: Harmonizome dataset Allen Brain Atlas Prenatal Human Brain Tissue Gene Expression Profiles
Set type: tissue
Association: gene-tissue associations by differential expression of gene across tissues
Measurement: gene expression by microarray

High expression (1640):
KPNA1, SPACA1, KCNJ1, SACK1B, LHX3, KIAA1671, PASD1, MELTF, KLRB1, RNF38, GPATCH2, LOC100287049, KDSR, HIP1, CASD1, OR2M7, ZFYVE9, LIPI, CD70, SOX30, PPM1E, MMP1, HTR2B, VDR, CYP7A1,
METTL8, COL24A1, ZNF280B, NKRF, B3GALT2, CYP19A1, INPP4A, TRPC5OS, LOC440084, GRXCR1, LINC00158, PNMA2, CD244, CLEC18A, TTLL8, MTCP1, CAPN14, LOC730268, SCFD1, IPO8, BIRC3, UBE2N, ECD, TPTE2P6, C12orf71,
PSME4, VASH2, CEP78, CD1B, CRYBG1, PRR15, CEP104, STYK1, INGX, CES5A, FPR2, TRMT9B, CUL3, CSNK1G3, RNGTT, B3GALNT1, ZNF793, SEPTIN7P9, SH2D7, DGKE, AMY2A, CATSPERB, LRRC63, CLDN16, IDO2,
KIFAP3, ZBTB21, MRS2, RAB3IP, TCERG1, RANBP9, APOB, GUCY2C, ASPHD2, GNRHR, SYCE3, DNAJC6, COL19A1, CDIPTOSP, DPH6, ZNF318, DEFB136, FLJ13744, RYK, EHBP1, ATP6V1C1, PPP3R2, LINC03042, SLC35E4, LOC619427,
TRPM3, LIMS3, DNAJC27, PIGL, LOC729409, PIGK, KLK11, IFT80, SFTPB, ZBTB11, KRAS, OR2AK2, VCPIP1, SLC51A, SEMA7A, ANKRD20A11P, DIXDC1, SLMAP, DKFZp434L192, REEP5, FER1L6-AS2, UTRN, ODF1, ENTPD2, TRHDE,
EHMT1, KLHL5, MAPK14, MAP1B, BMP15, SPATA19, TFRC, IGHG4, LIN28A, SLC10A5, OR2T8, SYNPO2, MCF2L-AS1, PRKAR2B, INSC, OR10G3, TAF9B, GPR83, TMEM132D, LIPH, POLN, CABP7, ZMYND11, ZKSCAN1, ZNF211,
SCTR, HMCN1, G3BP2, GNPTAB, SGIP1, RANBP17, ZNF599, PNPLA8, CGA, TYW1, GPR155, WASF3, MIPOL1, LINC01278, VPS13C, TTTY6B, CSE1L, GHITM, PLXNC1, STEAP2, SCAND2P, CHSY3, KRT25, TULP4, ZKSCAN2,
RPS6KL1, TNFSF4, CUL2, SHQ1, INO80D, PDE10A, OPCML, OR10G9, OR3A1, CAPN13, BMS1P4, OR13C8, VPS41, SEZ6, INSYN2A, ANGPTL5, ROCK2, ZMYM4, NAB1, AMY1B, EFCAB5, GOLGA5, CFAP97, MYO1A, ANKRD28,
ZGLP1, IGSF10, ATL2, NCOA7, GLYATL1P4, HLA-DRB1, AKAP6, BTBD1, CASP12, SPHKAP, GOLGA6C, HS6ST1, CHRAC1, FAM153A, NIT2, POSTN, PPP1R9A, ZCCHC7, PCLO, SLC25A31, GPATCH2L, MYO1H, VEGFA, SLC26A6, PKD2L1,
CLOCK, RBP5, UBR2, ANKEF1, SPRYD3, MPP7, ADAM7, ABTB3, CD3D, TIMP3, TTC13, DMGDH, OR2T33, UTP14C, RBL1, TET3, DCLK1, GPRIN2, ZFP14, KIAA1217, TBX22, FBXW10, XKR7, DCAF8L1, PRDM11,
HUNK, TMC5, IQCB1, APLF, NRDC, FAM13C, STX17, RNF128, LOC100130285, MARCHF6, OR51D1, CLDN12, SRMS, ABCG4, GRM5, SATB1, RBAK, KIF5C, VOPP1, ANKRD20A7P, GKN2, CCR6, PRKACB, GABRA6, ZNF385D,
NDFIP2, FAN1, SLC7A9, ERCC4, CPEB1, CLTCL1, FAM151B, LCT, ADAM21, KANSL1L, NOL10, TRPC3, CLMN, SPTLC2, FER, USP31, GARIN2, NUFIP2, SLC2A3P1, FAR1, PDIA2, TM2D1, ZFYVE28, CNTN1, CARD14,
IL1RAPL1, MFN1, OR2Y1, ZZZ3, NXPE2, HSPB9, ALPL, L2HGDH, PRCD, FUT6, COX10, SHC1, CPB1, SUPV3L1, ABHD6, IHO1, AGGF1, ZNF35, ZC3H7B, DPP4, TCHH, CYP2C8, CPLX3, STXBP5L, EIF5A2,
CEMIP, HLA-DRB4, KLHL41, RPA4, ZSCAN30, ANKRA2, RALGPS2, KCNJ6, TM9SF2, ACOT12, TTC21A, ZNF546, GALNT7, GRIA1, USP25, REG3G, FBXO3, ABHD18, FLT3, APOA5, CPE, UBXN2A, NHLRC2, CFHR4, KCNMB4,
PLA2G2A, TM9SF3, HECW2, DPP8, SNX25, HOXA9, UBE4A, GGT6, CPEB3, PPM1H, SMAD9, BEX2, CLUH, UHRF2, OR2L3, CPZ, C2CD4B, OTUD6B, GOLGA6L2, DIRAS2, PCM1, SUCNR1, NTS, LCOR, CDC73,
MBNL3, EML6, LHFPL4, GRIN3A, ZMPSTE24, EPPK1, ZNF507, TIAM1, LIPJ, GTF2H5, XIAP, ITGB1BP2, IL12RB2, OR6C76, WDR19, MINDY4, CRISP2, SUN3, TMEM8B, ARHGEF28, TBC1D26, ADCYAP1R1, CD55, KPNA5, MON2,
IDE, NFE2L3, STXBP5, FAM110B, HLA-DRB5, SEMA6D, SLC9B2, PTGER4, ZBTB42, USP24, SLC38A1, LOC389831, SLC51B, FAM3B, TFDP1, AUNIP, PEX1, RYR3, MST1L, SMIM43, VWA8, USP9X, VAPA, SLC5A5, DNM1L,
PHLPP2, EPS8L2, HYAL1, ENPP1, EXOC6B, IL1R1, ZNF354C, PRTG, HIPK1, RIPK2, LINC00597, STARD10, TBC1D8, CABS1, FLJ20712, AFAP1L2, RDH13, UAP1, GAN, SLC22A25, EID3, FMN2, DCLRE1A, SLC41A2, KCNMB2,
DNAJB13, DMXL1, FOXI1, LGSN, NCALD, FAM95C, MRTFB, EPRS1, BRIP1, GALNT1, GPR45, CUTALP, TRIM64EP, WASHC5, DCDC2, BHMT2, ARL6, KCNK1, GLDN, C16orf82, CHURC1, AP1G2, CLDN7, OR52N4, SEC16B,
CDC23, DORIP1, ABCA2, PPM1A, MAN2A1, ECPAS, COL4A1, AFTPH, EARS2, TMEM245, AKAP12, ZXDB, CCN3, GALNTL6, SLC36A4, FBXO28, LEPR, FAM153B, SYNE1, TRADD, TMCO2, AQP10, LOC653602, SYCE2, UCA1,
DPRX, DNAH5, PCAT4, HLA-DRB3, KCNG2, NSMAF, SLC26A10P, NMUR2, ORC4, TFR2, TMEM154, PEG3, SLC46A3, EFR3A, OR4D5, RUNX2, TPRXL, PELP1, KLHL6, DCAF17, FBXL21P, NBPF4, DCUN1D4, SLCO1A2, PYROXD2,
OSTM1, DSCR8, MBOAT2, ZNF587, LINC00307, SPDYC, AP3M1, IGSF22, WNT2, AGBL3, GFPT1, GZF1, LHFPL7, DST, KCNMA1, TRUB1, RPGRIP1, HSD17B4, ERRFI1, KRT28, UQCRH, PCYT1A, VWA3A, APC, ZFPM2,
TMEM41B, APOC3, AGPS, EFCAB3, OR6C65, HECTD2, ZNF271P, NR1H4, PNLDC1, UGDH, BLID, CEP295, RNF11, SOAT2, MICAL2, SPOCK3, RAP1GAP, EYS, CHP2, AP3S1, VRK1, NPFFR1, TAFA3, WBP2NL, RELL1,
SECISBP2L, HYCC1, GLIPR1L2, VPS54, PLIN4, SERGEF, PDS5A, KLB, PNPT1, TRIM2, RUFY2, UTS2, VWA2, LOC399900, PROK2, HK3, ANK3, UMOD, RALGAPA1, ADGRL2, SNX27, RAPGEF4, ADAMTS18, ZBTB39, PLCXD3,
CADPS, CD177, EFHB, RPRD1A, SEC24D, TRPM2, GDF2, CRACDL, CDS2, SANBR, NRG3, PXDNL, PRRG2, SIKE1, SETD3, SLC38A9, SPANXN4, KLKB1, CEP126, ZNF19, VSIG10L, KRT222, CANX, FGF7P3, KCNN4,
DIPK1A, SLITRK4, OR7D4, PPP2R3A, LCN9, FAM234B, CSTL1, SYNJ2, CCT2, EEF1A1P24, KLHL34, ACSBG2, TUBGCP5, TRPC4, TTBK2, ACTL7A, MAP3K8, TUG1, KLHL15, MLKL, LONRF1, LMBRD2, ZNF804B, TRIM64B, DHX35,
BNC1, NKX1-2, DNHD1, MYH15, UQCRC2, TLK1, GRK3, GAREM1, INAVA, STT3B, RAB3GAP2, GRAMD1C, NEB, SELP, ARIH1, FERRY3, ENPP7, NBN, PM20D2, CCL3L1, PPARGC1B, YTHDF3, TAT, ZNF740, ADAMTS6,
ADAMTS10, HACD2, IGFBP1, SHISA2, TAC1, MFHAS1, ABRA, RBBP9, ZNF585A, PDGFA, WDR12, OR1N1, SYT1, ANGPT4, IVNS1ABP, SMG1P1, TK2, MBD4, ARHGAP32, SNTB1, CLEC9A, SLC17A5, HCAR3, OR5I1, U2SURP,
RPS6KA4, MMP13, GDA, KLHDC10, PDE1A, SLA2, TTC27, ERICH3, CPD, ZBTB46, ENTPD6, AQP4-AS1, FLJ31715, RASAL2, DNM1P35, HINT1, DEUP1, SLC30A7, RASA1, P2RY10, AKAP4, DUS4L, ZXDA, LMLN, TAF7,
SLC35B4, NFKBIZ, WDR35, METTL4, ARHGAP6, DDB2, DENND1B, ZNF101, SLFN5, CALM2, LOC389895, OR2AE1, ANXA7, LYPD8, LRRIQ3, KCNK2, LOC440434, MCF2L2, EXTL1, PDS5B, SYNM, DGKB, WDR17, ODF2L, OXR1,
RAB11FIP4, TGOLN2, GOLGA3, RAD51AP2, RAB33B, COQ2, SLC12A3, LRRN4CL, GH1, DCHS2, TCAF2, SLC3A1, GNL3, HCRTR2, KLHL3, ADAMTSL3, DYNC2H1, RBM41, GALNT9, CDS1, DOC2GP, ANO9, MAPKAPK5, USP29, MAGEA12,
LINC00174, LOC393078, SLC37A3, PAN3, CELF1, TMEM233, HSF2, LINC02914, PTK2B, WDFY3, RBM46, SCMH1, AJM1, KLF8, TMEM266, PGCKA1, GLP2R, PRINS, SLC39A14, WNK3, PLAUR, TARBP1, KRTAP15-1, JAKMIP2, NECAB1,
TGFBR3, NABP2, MBOAT4, MMP16, NEK3, MAP3K14, ZNF700, ACER3, SYCP2, HRH1, CLIC5, CCNY, RASA2, LRRC49, JDP2, B3GNT9, LOC254028, ZNF497, STARD13, MAGEB2, TCP10L3, SERINC1, DRD5, LOC100289361, SCN5A,
KCNS3, RDH14, PAXIP1-DT, ANKRD18DP, AKAP19, RNF141, ZNHIT6, CCNJ, ADGRB3, RABL3, LRP11, SUGT1P3, MRPS33, CILP2, C1QTNF3, WDR89, CMTM2, KAAG1, TNMD, YWHAZ, TNNT3, USF1, NUTM2F, CTXN1, NOP10,
NRG2, MAMDC4, ATR, CYP4F11, WDR1, CCIN, VPS4B, SAMD5, ARMC9, AMDHD1, ZAP70, ZBTB35, B3GALNT2, TMPRSS11F, PMS2P10, PPP1CB, AHSA2P, PYGO1, FOCAD, PRICKLE3, CCN2, CDH18, LINC01312, ADRB3, LINC00242,
TPSAB1, DKFZP434F142, SOHLH2, CUZD1, AASDHPPT, LINC00957, GSAP, ITIH1, CA4, RFX3, PTX4, KRR1, MAP2, KMT5A, RAB23, OR2T27, HS6ST2, TRAM1L1, EPHA6, TBC1D12, MEGF11, HOXB6, TBC1D8B, RNF138, UNC13C,
SHISAL2A, MYRFL, ANKRD20A3P, FPGT, FOXD4L4, DLST, ST3GAL5, SPRR4, NAPG, CLEC4G, HOXB9, SLC13A1, FLG, CFAP44, PF4V1, UQCRHL, PCDHB6, FOSB, ERO1A, VEGFD, ZNF281, PP12613, ASB12, KRT4, PPIP5K1,
HOOK1, AGR3, GPR180, RPGRIP1L, LIM2, FAM86C1P, CFAP251, CLSTN3, TBC1D3F, UGP2, ANK2, MINDY2, PCDH15, GRK6, GPR137, KIF1B, EVX2, COLGALT1, SETD6, SLCO4A1, CCP110, ZNF548, EAF2, KIR3DL1, ZNF514,
EFL1, ANKRD20A13P, TGM6, LOC646890, FECH, POTEF, SAXO2, SYNJ1, LMNTD2, SYTL4, LYRM7, CBFB, SLC25A2, ANKRD20A5P, ADAMTS7P3, MAFK, DSG1, NIF3L1, FAABTP, APOL5, LOC100133299, PABPC1L2A, LCLAT1, ZDBF2, POGLUT1,
ARHGAP20, TMEM87B, POPDC1, SOCS3, SIGLEC9, HMGA1, GRIA3, PDYN, IGLL1, NOCT, SSC5D, PRNP, CYTL1, ARPP19, ZNF518B, SLC34A2, DDX51, SLC6A9, SPO11, TRAM2-AS1, TASOR2, BDNF, DUSP7, LAIR2, ARSG,
FKBP5, OR5K4, SH3RF1, BHLHA15, GLS, IBTK, RAB6D, OR51M1, LOC441455, GABRG2, DGKQ, KSR2, GREM1, SPHK1, SERTAD4, EGR4, HPR, CCNT1, NR5A2, LCTL, SPAG1, ADGRG3, SLC4A8, TRIM48, AGBL4,
NALF1, TSHZ2, BRI3BP, GLYATL2, ZNF233, ALK, CYP3A4, FIRRE, SERPINB9, REV3L, GLRB, SMIM10, MLLT1, LOC100190986, SIDT1, USP46-DT, OR4P4, DMTF1, FMNL2, ATP10B, STX12, SULT2B1, ELOVL4, GRIK2, ADNP,
SLITRK6, PDE8B, DNAJC24, ABHD16B, ZNF280A, WDFY2, LOC729680, C8orf48, YPEL5, TRIM14, TMEM117, ZFP2, PDCD11, SPAST, GLO1, NEK10, RBBP5, LOC171391, C5orf22, SELE, PRICKLE2, SMPD5, PLEKHO2, TRNT1, PRSS42P,
CWC22, SPATA4, ARMC8, HTR5A, HYCC2, ARHGEF33, MRGPRX4, PPFIA4, LILRB1, USP32P2, ULBP2, RANBP6, OR4D6, LOC392145, ZWILCH, CALHM6, NLRP6, SIRPD, MIR17HG, BICRA, MRAP2, TTC24, METTL15, CD72, B3GNT7,
NOP9, SLC16A6, ETFDH, CTXN3, TWF1, TAMALIN, LOC100128922, LYG1, NUMBL, LUM, IQSEC1, NF1, RAB26, CTXN2, SNAP25, ZFP28, IMPG2, SLC10A2, OSBPL3, MAL2, SLC2A7, EPCIP, MUSK, KIT, LRRC8B,
CLLU1, CDK8, TIMCCP1, GRM8, PCYT1B, SEC24B, TAP2, MYOZ2, PLPPR1, ACBD3, ENDOD1, CD46, SUPT16H, DOP1A, ABCC10, FAM184A, SFMBT1, CUBN, SLC30A10, MEIOB, MICU3, SMC6, RHBDD1, THSD7B, SLC35A1,
UHMK1, SLC60A2, CCR7, ARHGAP26, SLC16A6P1, JAZF1, PTGER3, ITFG1, ZMAT4, ANKRD18A, ZNF300P1, CLCNKA, CD47, TMEM71, ADTRP, SUSD4, PGA3, ZFY, SLITRK3, BMP5, MAPK8IP1, RABGGTB, CYP1A1, DDX3Y, CFAP91,
OR5C1, ATP6V1A, ABCG5, ST3GAL6, TBX10, ZNF563, FAM149B1, BBS7, OR6K6, PEAR1, VGLL2, HTR1E, AGPAT4, ENO2, SPNS2, RELCH, AMELY, DDIT3, IPO5, CDKL2, AP1S1, ATP8B4, LOC644189, EI24, DPY19L3,
TMEM272, BMX, EDEM3, PEX5L, SIRT6, OR13C4, ANKRD20A8P, NTAN1, GPR75, BTBD8, SMAD2, HNF1A, CDKL1, DBH, PPP4R3B, OR4K1, PDXDC1, IFNGR2, GABRA1, ALOX5, SLC7A3, POC5, HACE1, SLCO4C1, ZNF25,
USP34, GDI2, AZI2, AQP6, ZDHHC21, ASZ1, TRIM44, MAB21L3, LRPPRC, EPDR1, LINC01116, DUSP5, POU2AF3, AGRP, CASP10, GNE, TSPAN2, SNX10, KIFC2, RSPH10B, TMEM207, CA5A, RNF6, LOC400943, POLR1F,
USP32, KRT5, GPR132, CLEC4M, TEX46, COL8A2, EFCAB12, RGS7, TAS2R10, GPR135, NLRC4, CHAC2, LOC284648, CAB39, SLC4A10, IL17C, USP37, NOXO1, TSC22D2, OR52L1, B3GNT2, ZC3H12B, CCL3, RCAN2, TRAF3IP2-AS1,
MME, TAF5, RMDN2, NANOS2, INPP5F, RPS6KA6, LRRTM2, PRM2, ARLN, TPP2, ACVR2A, ARHGEF12, TAF15, FGF7, SPRY4, PLPP2, RABGAP1, LIN7C, FGF20, CXorf65, CRISP1, TRIM51G, GDPD1, KCNK13, NBEA,
TRIM58, MRC1, SCHIP1, BTN3A1, MDP1, TNFSF15, OR10A2, ZNF280C, PWARSN, WDR3, BASP1, ACOX1, AQP9, TLE4, PDHA1, AMD1, CCL18, MCHR2, ARL6IP1, LYRM9, EVPLL, TMEM59, GTF2E1, WDR75, GINM1,
OPRL1, DCTN4, LINC01191, SMIM8, CFAP43, REV1, TM7SF3, COG5, PCP2, ZMYM6, FAM86C2P, ATP11A, ATP5PB, DEFB104A, PORCN, OSBP, CTNNA3, TRAPPC10, GOLGB1, OR8S1, SLC17A7, TUBA4A, HSPA14, LINC01588, MARCHF11,
VNN2, TAX1BP1, FREY1, OR5B17, TCP11, TLR6, EXOC2, CD84, VSTM5, TMEM9B, TMIE, PDE6H, CLTC, IL36R, C1QC, CCL14, SRPK2, GPBAR1, PAPOLG, SMIM1, KIF18B, RASAL1, MYH11, PTPRN2, CYP26B1,
ARHGAP22, SPDEF, CRACR2A, ABCC11, NCBP1, ZMAT1, CYFIP2, BICDL2, AKR1C6P, TUB, REEP6, DONSON, ACTR3, IGLL3P, LEP, TUSC2, PKP4, ORC3, TMEM170B, THAP6, RBM11, PCP4, FRAS1, F2RL3, ZNF398,
TCP11L2, TRPM8, CYP3A7, SKIL, OLA1, ABHD10, PER2, MIEF1, LRP12, LOC441204, TCAP, SCO1, LOXHD1, SERPINA10, METTL9, TBC1D32, TFB2M, TCAM1P, AP2B1, ERCC8, NR3C1, DIAPH2, PSORS1C2, TRPC6, ZNF146,
LZTS3, ZNF556, LOC100128288, ERO1B, DNAJC13, METRNL, NSUN3, MPHOSPH8, FAM90A12, HACL1, LOC338667, GDF15, CES4A, ELOVL7, THUMPD3, PPM1N, CEACAM7, LNPEP, TRIML2, LOC729732, UNC79, NXPH3, ZDHHC23, GAL, ADAD1,
DUSP10, WDR41, RPRD1B, IZUMO4, CCDC138, MAP3K7, IL2RG, TENT5C, CACNA2D3, FBLN7, NRAP, HAPLN2, CMSS1, SEPTIN8, ARPC2, OR4M1, BMPR2, THADA, HSPA9, COPB1, PPP1R2, KL, GOLGA8A, CNTNAP5, DCD,
DMBT1, NRROS, FBXL16, GALNT14, FOXI2, EZHIP, RSPH4A, PARD6G-AS1, CYP2C18, WDR87, GOLGA8IP, LCN6, PLXDC2, LRG1, ZDHHC20, SLC26A8, CDKL4, FLJ45079, SEC62, PCDHB12, GLYATL1, KIF25, DCAF12L1, SIRPB2, PRUNE2,
NETO1, INSIG2, SLC5A7, C2, SPOCK1, GABARAPL3, STX7, CYP2U1, DLG3, LRRTM4, FAXC, XTBD1, NAAA, G6PC1, E2F3, TBC1D9, NRTN, USP44, PAX5, TSLIG3A, OCA2, ZNF268, TSHR, NRCAM, C5orf34,
DISP2, LOC644135, SLC16A7, TRIM60, TMEM161B, SERAC1, GCNT1, RTTN, PGM2L1, USP53, RGPD4-DT, MTRR, RNF32, VSNL1, HNRNPU, DLEU7, GBP5, CBLL1, DPYS, GPR183, C1orf141, LOC728175, TAC3, RNF148, WHR1B,
UBXN8, ERBB3, IRF1, FYRD1, MIGA1, PRPH2, ADAMTSL4-AS1, ATP2B1, WDFY1, ANKRD34A, MAOB, ASMTL-AS1, KCNC2, CSPG4P2Y, OR2D3, LOC100272216, MEOX2, PHYHIPL, RAB11FIP2, STAMBPL1, TPTE2P3, HOXD12, PHYHIP, MMAA, FABP6,
PARP8, QPCT, TOPORS, FAM171A1, MYCBP2, THSD4, SLAMF6, TMEM62, NAXD, MAFB, CHN1, BIK, DISC1, CHRFAM7A, PHF20L1, CCDC141, SMPX, SPATA17, CDC40, GCC2, MPHOSPH9, GDPD4, LEFTY2, ARHGEF10, STXBP6,
MTR, PDE8A, ST6GALNAC2, LINC01590, GNA13, TRIM52, SERPINB2, LARP1B, DHDH, SERPINI1, ITPK1, CFH, PLEKHG6, LOC284412, HSPA12A, MTMR2, TP53BP1, MXRA5, PTHLH, PTBP3, SHE, CHRNB2, PRMT8, FREM2, RAB11FIP3,
FZD5, MAP3K21, TASL, IL1B, CFAP68, SIRPB1, CEP120, THSD7A, ERGIC2, OTUD4, PMS2P4, ANXA2R, EPS8, TCF12, PAX4

Gene list: polymorphic layer of caudal subiculum
